Organism: Homo sapiens
Source: Harmonizome dataset GeneRIF Biological Term Annotations
Set type: biological term
Association: gene-biological term associations from literature-supported statements describing functions of genes
Measurement: association by literature curation

Genes (252):
A4GALT, ABCC2, ABL1, ABO, ACKR1, AHSP, AKT1, ALAS2, ALOX15, ANKH, ANKHD1, APAF1, APEX1, APOA1, AQP1, ATP6AP2, ATR, BACH1, BANP, BCAM, BCL11A, BCL2, BCL2L1, BCR, BIRC5,
BMP4, BNIP3L, BRAF, CASP10, CASP3, CBFA2T3, CCDC12, CCND2, CD34, CD36, CD99, CDA, CDKN1B, CDKN2A, CDKN2C, CDT1, CEBPA, CFLAR, CHEK1, CREB1, CSF2, CTDSPL2, CXCL8, DDX6, DFFB,
DLL1, DLX4, DYRK3, E2F6, EPB41, EPO, EPOR, ERMAP, ETS1, ETV6, FADD, FAS, FN1, FOXA2, FST, FSTL3, FTH1, FTMT, FUT8, GAB1, GATA1, GATA2, GDF11, GDF15, GFI1B,
GPI, GSK3A, GSK3B, H4C16, HACD3, HAMP, HBA1, HBA2, HBB, HBD, HBE1, HBG1, HBM, HBS1L, HDAC3, HFE, HIF1A, HK1, HLA-G, HMGB2, HMOX1, HMOX2, HNRNPD, HNRNPK, HOXA10,
HOXB2, HOXB4, HRH4, HSF1, HSPA1B, HSPA4, HSPA9, HSPB1, HSPE1, IBA57, ICAM4, ID1, IER3IP1, IFNG, IGFBP3, IKZF1, IL10, IL11, IL12B, IL20, INHBA, IRF1, ISCA1, ITGA4, ITGA5,
JAG1, JAK2, JUNB, KAT6A, KCNH2, KDM1A, KITLG, KLF1, KLF13, L3MBTL1, LDB1, LMO2, LYN, MAP2K6, MAP3K1, MAPK1, MAPK11, MAPK14, MAPK3, ME2, MFHAS1, MFN2, MIR146B, MIR181C, MIR199B,
MIR210, MIR223, MIR320A, MIR376A1, MIR451A, MIRLET7D, MKNK1, MKNK2, MLLT3, MPP1, MYB, MYC, NCOR1, NEWENTRY, NFE2, NFE2L1, NFE2L2, NFYA, NOTCH2, NR2C2, NUP214, NUP98, PBXIP1, PDCD2, PDGFRA,
PGF, PIEZO1, POU2F1, PPM1B, PPOX, PRDX2, PRMT1, PTPN6, PTPN9, PTPRC, RBM38, RELN, RHAG, RHEX, RHOD, RPL11, RPS14, RPS19, RUNX1, SAR1B, SATB1, SBDS, SEC23B, SET, SETD1A,
SKI, SLC11A2, SLC22A4, SLC25A37, SLC25A39, SLC3A2, SLC40A1, SLC4A1, SMAD5, SOCS2, SOCS3, SOX6, SP1, SP3, SPARC, SPI1, SPTA1, SPTB, SPTBN1, SRPK1, ST8SIA1, STAT3, STAT5A, STAT5B, TAC3,
TAL1, TET2, TFCP2, TFRC, TGFB1, TGM2, THAP11, THBS1, THBS4, THRB, TIMP1, TMEM14C, TNF, TNFSF10, TP53, TP73, TRIM33, TRPV6, UCP2, VEGFA, YBX1, ZFP36L1, ZFPM1, ZNF148, ZNF266,
ZNF367, ZNF521

Set: erythroid
